Organism: Mus musculus
Source: miEAA, GO Annotations indirect mature

microRNAs (2):
mmu-miR-448-5p mmu-miR-145a-5p

microRNA set: lysosomal matrix (GO:1990836)
